TSC22D1 (TSC22 domain family member 1)
Homo sapiens, ChEA3 tissue library, osteoblast

Content: genes co-expressed with the factor in samples of this tissue

Co-expressed genes (300):
AC009313.2, RPL7L1P12, RPL7P53, RP11-349G13.2, AC016831.5, AK4P6, OR4P1P, RP11-1094M14.1, RP11-266I3.8, RP11-3J11.1, RP11-497J7.1, RP11-640A1.4, RPL39P33, BRIX1P1, KRTAP4-2, PSKH2, RP11-21G20.4, HSPA6, KRTAP9-12P, HSPA7, RP11-410C4.1, CTD-2515C13.1, NDUFAF4P2, HSPA1A, KRT8P23,
DUTP5, OPN1MW2, RP11-160C18.4, IL1RN, LL0YNC03-29C1.1, SSU72P6, AKR1C1, SRXN1, AC002075.3, AC055876.1, RP11-432M8.8, CTC-260E6.2, GPR68, CCL20, RP11-513D4.3, RPS3AP15, AC017104.4, MMP12, SLC16A6, ODF1, FER1L6, ARC, UBC, FGFR3P1, LIF,
KRTAP13-2, BMP2, CFHR2, MRPL42P2, AC114814.2, KLHL21, LPL, TRIM16L, AC093166.4, HSPA1B, PITPNC1, CTB-161J7.1, RP11-432B6.1, PHLDA1, EEF1A1P39, CTSL, NR0B1, PRSS22, GCLM, ADORA2BP1, CH507-9B2.1, IL38, ATF1P1, THBD, SNX9,
CXCL8, CTRB2, RP11-569G9.7, NAMPT, TPSP2, LORICRIN, PIK3R6, SLC26A9, SDCBP, PTGS2, CTD-2224J9.4, FTHL18P, SPINK4, CCL1, NQO1, CYMP, RP1-49C23.1, AKR1B10, SMOX, TXNRD1, DNAJB1, TDP2, GADD45G, ADCY8, SQOR,
CDK5RAP2, AC009014.3, GID4, RASD1, CCR1, SPRY2, CACNA1G, NTN1, EREG, JARID2, FOXJ1, RPS7P12, CH507-152C13.3, RP11-787D11.1, RND3, WNT5A, FGF6, RP11-29O6.2, XCR1, GJA8, ITPRIP, HCG4P8, OR5AU1, KCNF1, PREX1,
KLHL15, ASCL1, SQSTM1, FOSB, PDPN, AC007899.3, COPS8, RTL6, SLC26A3, RP11-1K3.1, RPL21P13, AP001425.14, FRG2FP, CSGALNACT2, PLA2G4A, TEX55, DUSP6, FOXQ1, BCL11B, AHR, TREML3P, AC254952.1, CEBPA, SHISAL1, PPP1R15A,
CH507-9B2.2, CARD6, UBN1, SAGE4P, CYP1B1, DNAJA4, RAB27B, LGALS3, RP5-836E8.1, LLNLF-173C4.2, OR6B1, ICOSLG, DNAJA1P5, GPR15, LARP7P2, TNFRSF1B, ETNK1, SEMA4C, RP11-98D18.7, PRDM4, POPDC3, EGLN3, MUC5AC, OSGIN1, HBP1,
NANOGP4, CYP7A1, RASSF8, NDUFAF4P4, RP11-331F4.4, RP11-295P22.4, ZFP91, KB-1410C5.1, ZBTB43, HPD, VSTM4, GPR84, MAFB, RP4-725G10.4, RP11-11A9.1, RORA, TMEM95, ZNF317, CREG1, ZNF350, DRGX, NTSR1, CNNM4, C5orf47, IL6,
RGS16, ZNF879, ZNF263, NMB, HSD3B2, CTB-79E8.3, RP4-730K3.3, CHST1, SLC37A1, CTD-2195M15.1, CH17-333M13.1, RP11-133N21.12, ABCC1, TACR1, HSPH1, ADSS2, PPIL1P1, RP5-1099C19.2, ZSCAN5C, RPL21P133, NSMAF, PMP22, TAF4B, PROK2, RP11-278C7.2,
PGD, SYT4, CDKN1A, ABTB3, ZCCHC2, NXF5, TNPO1, RP11-644F5.15, FBXO30, FYN, SPART, RNF149, AC064853.3, PIR, MAFG, ANGPTL5, RP11-788A1.1, SLC71A1, ZFAND5, TPM3P6, PTGDR, ADAM30, ELFN1, SOX5, ACP3,
CCDC70, NUMB, ZKSCAN5, IL36R, TRIM4, AGAP1, MTATP8P2, RP11-463M16.5, KRT32, ACVR1, CSNK1G2P1, RDH8, AMIGO1, CYGB, AF277315.13, PNPLA8, GSC2, TOPORS, RMC1, ETV1, SPON1, ARL4C, PLEKHM3, SOCS5, CTB-16J4.1,
EGR4, BNIP3P33, GPHB5, SMAD7, DUSP10, DGKG, SPTLC3, RP11-146F11.4, MKLN1, AC073465.2, ZDHHC5, RP11-973N13.5, RP11-536C10.1, GDNF, ARHGEF11, AGFG1, RGS17, HIGD1B, RYBP, TESK2, NAA30, BASP1, LTA, MACO1, RP11-1053O12.1
